Pachyonychia congenita
Homo sapiens, Enrichr library Rare Diseases GeneRIF Gene Lists

Set type: genes associated with a disease
Resource: https://www.ncbi.nlm.nih.gov/gene/about-generif

Genes (12):
KRT16, NFE2L2, FZD6, DSG1, KRT6A, POGLUT1, KRTAP17-1, KRT6C, KRT6B, KRT17, PKD1, FLG
